medial habenular nucleus
Mus musculus, Alliance of Genome Resources curated wild-type expression

Identifier: EMAPA:35547
Parent terms: is a brain nucleus; part of habenula
Aspect: anatomical structure

Genes expressed here (111):
- Elmo1 (engulfment and cell motility 1): (TS28, RNA in situ) PMID:31521773
- Scg5 (secretogranin V): (TS28, RNA in situ) PMID:7824189
- Elmo2 (engulfment and cell motility 2): (TS28, RNA in situ) PMID:31521773; (TS28, RNA in situ) PMID:16443196
- Ptpru (protein tyrosine phosphatase receptor type U): (TS28, RNA in situ) PMID:9510027
- Nrcam (neuronal cell adhesion molecule): (TS25, RNA in situ) PMID:30766872
- Nek7 (NIMA (never in mitosis gene a)-related expressed kinase 7): (TS28, RNA in situ) PMID:11744387
- Kcnip2 (Kv channel-interacting protein 2): (TS28, RNA in situ) PMID:16112838
- Nos1 (nitric oxide synthase 1, neuronal): (TS27, immunohistochemistry) PMID:22262671
- Cul5 (cullin 5): (TS28, knock-in reporter) PMID:30269386
- Ephb3 (Eph receptor B3): (TS22, RNA in situ) PMID:8947026
- Iglon5 (IgLON family member 5): (TS27, RNA in situ) PMID:34599206; (TS28, RNA in situ) PMID:34599206; 1 more
- Etv1 (ets variant 1): (TS28, RNA in situ) PMID:25736805
- Gpr155 (G protein-coupled receptor 155): (TS28, RNA in situ) PMID:20537985
- Jph4 (junctophilin 4): (TS28, RNA in situ) PMID:14559359
- Prkaca (protein kinase, cAMP dependent, catalytic, alpha): (TS28, RNA in situ) PMID:2619996
- Rtn4r (reticulon 4 receptor): (TS28, RNA in situ) PMID:14664809
- Prkacb (protein kinase, cAMP dependent, catalytic, beta): (TS28, RNA in situ) PMID:2619996
- Prkar1a (protein kinase, cAMP dependent regulatory, type I, alpha): (TS28, RNA in situ) PMID:2619996
- Kmt5b (lysine methyltransferase 5B): (TS28, RNA in situ) PMID:36897941
- Rtn4rl2 (reticulon 4 receptor-like 2): (TS28, RNA in situ) PMID:14664809
- Fstl1 (follistatin-like 1): (TS28, RNA in situ) PMID:19595790; (TS27, RNA in situ) PMID:19595790
- Reln (reelin): (TS25, RNA in situ) PMID:9182958
- Kcnip1 (Kv channel-interacting protein 1): (TS28, RNA in situ) PMID:16112838
- St8sia2 (ST8 alpha-N-acetyl-neuraminide alpha-2,8-sialyltransferase 2): (TS27, RNA in situ) PMID:9231707
- Ntrk2 (neurotrophic tyrosine kinase, receptor, type 2): (TS28, RNA in situ) PMID:2171894
- Nwd1 (NACHT and WD repeat domain containing 1): (TS28, immunohistochemistry) PMID:30004576
- Epha7 (Eph receptor A7): (TS27, immunohistochemistry) PMID:10640695
- Med1 (mediator complex subunit 1): (TS28, RNA in situ) PMID:12270043
- Kcnip3 (Kv channel interacting protein 3, calsenilin): (TS28, RNA in situ) PMID:16112838
- Chat (choline O-acetyltransferase): (TS28, immunohistochemistry) PMID:36341976
- Rtn4rl1 (reticulon 4 receptor-like 1): (TS28, RNA in situ) PMID:14664809
- Gpr151 (G protein-coupled receptor 151): (TS28, RNA in situ) PMID:15111018
- Unc5a (unc-5 netrin receptor A): (TS24, RNA in situ) PMID:23457482; (TS28, RNA in situ) PMID:23457482
- Oprm1 (opioid receptor, mu 1): (TS26, RNA in situ) PMID:9502813; (TS25, RNA in situ) PMID:9502813; 2 more
- Htr1d (5-hydroxytryptamine (serotonin) receptor 1D): (TS27, RNA in situ) PMID:16824687; (TS22, RNA in situ) PMID:16824687; 1 more
- Amigo2 (adhesion molecule with Ig like domain 2): (TS23, RNA in situ) PMID:35727300
- Calb2 (calbindin 2): (TS26, immunohistochemistry) PMID:17159139
- Cntn2 (contactin 2): (TS23, immunohistochemistry) PMID:35727300
- Pantr2 (POU domain, class 3, transcription factor 3 adjacent noncoding transcript 2): (TS28, knock-in reporter) PMID:26034286
- Lsamp (limbic system-associated membrane protein): (TS27, RNA in situ) PMID:34599206; (TS24, RNA in situ) PMID:34599206; 3 more
- Zic2 (zinc finger protein of the cerebellum 2): (TS28, immunohistochemistry) PMID:18755297
- Elmo3 (engulfment and cell motility 3): (TS28, RNA in situ) PMID:31521773
- Slc1a3 (solute carrier family 1 (glial high affinity glutamate transporter), member 3): (TS27, RNA in situ) PMID:8601800; (TS28, RNA in situ) PMID:8601800
- Prkcq (protein kinase C, theta): (TS28, RNA in situ) PMID:11335134
- Socs7 (suppressor of cytokine signaling 7): (TS28, RNA in situ) PMID:15494444
- Fam3c (FAM3 metabolism regulating signaling molecule C): (TS28, immunohistochemistry) PMID:27256505
- Kcnip4 (Kv channel interacting protein 4): (TS28, RNA in situ) PMID:16112838
- Cdh12 (cadherin 12): (TS28, RNA in situ) PMID:20723620; (TS27, RNA in situ) PMID:20723620
- Pip5k1c (phosphatidylinositol-4-phosphate 5-kinase, type 1 gamma): (TS28, RNA in situ) PMID:15018809
- Neo1 (neogenin): (TS28, RNA in situ) PMID:23457482; (TS24, immunohistochemistry) PMID:23457482; 1 more
- Gpr139 (G protein-coupled receptor 139): (TS28, RNA in situ) PMID:16378626
- Slc1a2 (solute carrier family 1 (glial high affinity glutamate transporter), member 2): (TS27, RNA in situ) PMID:8601800; (TS28, RNA in situ) PMID:8601800
- Zbtb16 (zinc finger and BTB domain containing 16): (TS24, RNA in situ) PMID:7623123
- Jph3 (junctophilin 3): (TS28, RNA in situ) PMID:14559359
- Pou4f1 (POU domain, class 4, transcription factor 1): (TS28, immunohistochemistry) PMID:10414983; (TS26, immunohistochemistry) PMID:8876243; 1 more
- Nwd2 (NACHT and WD repeat domain containing 2): (TS28, RNA in situ) PMID:36341976
- Prkar2a (protein kinase, cAMP dependent regulatory, type II alpha): (TS28, RNA in situ) PMID:2619996
- Wif1 (Wnt inhibitory factor 1): (TS28, RNA in situ) PMID:18586116; (TS27, RNA in situ) PMID:18586116
- Nkx1-2 (NK1 homeobox 2): (TS28, RNA in situ) PMID:10681422
- Nrg3 (neuregulin 3): (TS28, RNA in situ) PMID:9275162
- Fgf15 (fibroblast growth factor 15): (TS26, RNA in situ) PMID:12915315; (TS27, RNA in situ) PMID:12915315; 2 more
- Elavl3 (ELAV like RNA binding protein 3): (TS28, immunohistochemistry) PMID:36341976
- Prkar1b (protein kinase, cAMP dependent regulatory, type I beta): (TS28, RNA in situ) PMID:2619996
- Slc17a5 (solute carrier family 17 (anion/sugar transporter), member 5): (TS28, immunohistochemistry) PMID:16023578
- Fibcd1 (fibrinogen C domain containing 1): (TS28, RNA in situ) PMID:35916241
- Pag1 (phosphoprotein associated with glycosphingolipid microdomains 1): (TS28, RNA in situ) PMID:21915273
- Wnt3 (WNT family member 3): (TS28, RNA in situ) PMID:1363370
- Cbln4 (cerebellin 4 precursor protein): (TS28, RNA in situ) PMID:16930405
- Rxfp3 (relaxin family peptide receptor 3): (TS28, RNA in situ) PMID:15351514
- Stx12 (syntaxin 12): (TS26, immunohistochemistry) PMID:12172780; (TS28, immunohistochemistry) PMID:12172780
- Robo3 (roundabout guidance receptor 3): (TS24, immunohistochemistry) PMID:30697732; (TS22, RNA in situ) PMID:30697732; 2 more
- Pikfyve (phosphoinositide kinase, FYVE type zinc finger containing): (TS28, RNA in situ) PMID:15018809
- Opcml (opioid binding protein/cell adhesion molecule-like): (TS24, RNA in situ) PMID:34599206; (TS28, RNA in situ) PMID:34599206; 1 more
- Pip4k2c (phosphatidylinositol-5-phosphate 4-kinase, type II, gamma): (TS28, RNA in situ) PMID:15018809
- Elavl4 (ELAV like RNA binding protein 4): (TS28, immunohistochemistry) PMID:36341976
- Htr1b (5-hydroxytryptamine (serotonin) receptor 1B): (TS22, RNA in situ) PMID:16824687; (TS24, RNA in situ) PMID:16824687; 1 more
- Pip4k2a (phosphatidylinositol-5-phosphate 4-kinase, type II, alpha): (TS28, RNA in situ) PMID:15018809
- Adam11 (a disintegrin and metallopeptidase domain 11): (TS28, RNA in situ) PMID:12088751
- Gpr26 (G protein-coupled receptor 26): (TS28, RNA in situ) PMID:17363172
- Ntm (neurotrimin): (TS24, RNA in situ) PMID:34599206; (TS28, RNA in situ) PMID:34599206; 1 more
- Negr1 (neuronal growth regulator 1): (TS27, RNA in situ) PMID:34599206; (TS28, RNA in situ) PMID:34599206; 1 more
- Usp25 (ubiquitin specific peptidase 25): (TS24, RNA in situ) PMID:10644437
- Unc5b (unc-5 netrin receptor B): (TS24, RNA in situ) PMID:23457482; (TS28, RNA in situ) PMID:23457482
- Htr1a (5-hydroxytryptamine (serotonin) receptor 1A): (TS24, RNA in situ) PMID:16824687; (TS22, RNA in situ) PMID:16824687; 1 more
- Rgmb (repulsive guidance molecule family member B): (TS28, RNA in situ) PMID:23457482; (TS28, RNA in situ) PMID:15053976; 2 more
- Hip1r (huntingtin interacting protein 1 related): (TS28, RNA in situ) PMID:24712472
- Pip4k2b (phosphatidylinositol-5-phosphate 4-kinase, type II, beta): (TS28, RNA in situ) PMID:15018809
- Cbln2 (cerebellin 2 precursor protein): (TS28, RNA in situ) PMID:16930405
- Otx2 (orthodenticle homeobox 2): (TS28, RNA in situ) PMID:15759271
- Htr1f (5-hydroxytryptamine (serotonin) receptor 1F): (TS22, RNA in situ) PMID:16824687; (TS24, RNA in situ) PMID:16824687
- Fat3 (FAT atypical cadherin 3): (TS27, RNA in situ) PMID:17131403
- Lrrn3 (leucine rich repeat protein 3, neuronal): (TS28, RNA in situ) PMID:14643680
- Six3 (sine oculis-related homeobox 3): (TS28, RNA in situ) PMID:15973738; (TS27, RNA in situ) PMID:15973738
- Tub (TUB bipartite transcription factor): (TS28, RNA in situ) PMID:9700199
- Pip5k1b (phosphatidylinositol-4-phosphate 5-kinase, type 1 beta): (TS28, RNA in situ) PMID:15018809
- Pip5k1a (phosphatidylinositol-4-phosphate 5-kinase, type 1 alpha): (TS28, RNA in situ) PMID:15018809
- Gpr142 (G protein-coupled receptor 142): (TS28, RNA in situ) PMID:16378626
- Bsg (basigin): (TS28, RNA in situ) PMID:9572580
- Rgma (repulsive guidance molecule family member A): (TS28, RNA in situ) PMID:23457482; (TS28, RNA in situ) PMID:15053976; 2 more
- Hspb8 (heat shock protein family B (small) member 8): (TS28, RNA in situ) PMID:22213583
- Kit (Kit proto-oncogene receptor tyrosine kinase): (TS28, RNA in situ) PMID:25736805
- Dcc (DCC netrin 1 receptor): (TS22, RNA in situ) PMID:10908620
- Galnt17 (polypeptide N-acetylgalactosaminyltransferase 17): (TS28, RNA in situ) PMID:7808217
- Prkar2b (protein kinase, cAMP dependent regulatory, type II beta): (TS28, RNA in situ) PMID:2619996
- Cadps2 (Ca2+-dependent activator protein for secretion 2): (TS28, immunohistochemistry) PMID:16506193
- Msi2 (musashi RNA-binding protein 2): (TS28, immunohistochemistry) PMID:11588182
- Apbb1 (amyloid beta precursor protein binding family B member 1): (TS28, RNA in situ) PMID:8894693
- Cdh22 (cadherin 22): (TS27, RNA in situ) PMID:20723620; (TS28, RNA in situ) PMID:20723620
- Cygb (cytoglobin): (TS28, RNA in situ) PMID:16899760
- Dip2b (disco interacting protein 2 homolog B): (TS28, knock-in reporter) PMID:32153366
- Rbfox3 (RNA binding protein, fox-1 homolog (C. elegans) 3): (TS28, immunohistochemistry) PMID:36341976
